Positive Regulation of Cell Motility (GO:2000147)
Homo sapiens, Enrichr library GO Biological Process 2026

Set type: genes annotated to a Gene Ontology biological process
Resource: http://www.geneontology.org/

Genes (254):
RHOD, KIT, DAAM2, SEMA3F, MMP7, ACTN4, FAM110C, CASP8, NOTCH1, SEMA4G, CCL4, MYOC, TMSB15B, LAMC2, LGR6, CCR1, ATM, CCL24, HAS2, ITGB1, EDN1, PHPT1, CCL16, IGSF8, C1QTNF8,
SPHK1, CAV1, CCL4L1, SEMA4C, CLDN3, CCL18, RHOC, SOD2, PINK1, CRIPTO, INSR, ELP3, CAVIN1, SEMA3A, CLDN1, DRD1, STX4, XCL1, MYO1C, SEMA3C, F10, SEMA3D, EPHA4, VIL1, GRN,
ANGPTL3, CX3CL1, PDPN, CXCR4, PECAM1, CEP43, PDGFRA, FZD4, CIB1, HGF, SDCBP, SEMA3B, CXCL12, GRB7, GPER1, PDCD10, AKT2, CDC42, SEMA3E, STAT3, PRKCA, CCL15, ZNF703, CCL21, EPHA2,
PLAU, CCN1, CCL22, CGA, ELP5, TGFB1, TRADD, CD151, CCL11, TJP1, CCL7, FER, KDR, SUN2, FGR, HPSE, RNF7, ZNF304, CXCL16, CCL23, TWIST1, CCL2, PLET1, IGF1, SEMA5A,
SEMA4F, SPAG9, ARHGEF39, BMP2, PDGFC, SEMA3G, CSF1R, MGAT5, ADAM17, PTK2, CDH5, FLT1, PPP3CA, EPHA1, ACTG1, CEACAM6, EPHB2, CCL3L1, GLI1, RUFY3, CCL13, SEMA7A, CCL26, FERMT3, SH3RF2,
CCL14, WNT5B, FAM89B, NTF3, AKT1, CASS4, CTSH, SEMA6D, ACVR1, CCDC25, SEMA5B, FAM107A, MDK, CCL8, MAZ, CBLL1, MYADM, DUOX1, TCAF2, RET, RACK1, CLDN4, CPNE3, DAB2, MMP14,
FLT4, PODXL, SPRY2, SEMA4D, SMIM22, WASHC1, CCAR1, IL1B, CSF1, XCL2, CREB3, F2R, EGFR, FGF1, RICTOR, PDGFRB, CUL5, ZNF268, HSPA5, CCL19, VSIR, TWIST2, NTN1, F3, CCL5,
MAP4K4, PIK3CD, PDGFD, PIK3R3, PTK2B, SEMA4B, VEGFA, APC, DDRGK1, FSHB, COL1A1, TRIP6, RIPOR1, TRIM32, GPNMB, SACK1H, SYNPO2, INS, PDGFB, ROR2, SNAI1, DUOXA2, MYLK, PAK1, GCNT2,
CEMIP, AIF1, RAB40B, CLEC7A, CCL25, IGF1R, PTP4A1, TIAM1, TGFBR1, RAP2A, HSPA8, SEMA4A, FERMT2, THBS1, PPM1F, CCL3, ITGA6, SEMA6B, EZH2, NUMB, HRAS, ADRA2A, CDH13, LRRC15, F2RL1,
ELP6, SPOCK2, DUOX2, UBE2I, NTRK3, CARMIL2, ROCK2, SYNE2, F7, MIEN1, BCAR1, CARMIL1, CCL1, HBEGF, NEDD9, ADAM10, XBP1, ADAM9, IL4, LEF1, SEMA6C, SMO, CFAP20, LAMB1, SNAI2,
EGF, CCR7, PDGFA, ITGAX
